# autosomal dominant intellectual developmental disorder 23

Organism: Saccharomyces cerevisiae S288C
Source: Alliance of Genome Resources disease annotations
Evidence codes: IEA electronic annotation

An autosomal dominant intellectual developmental disorder that has material basis in an autosomal dominant mutation of the SETD5 gene on chromosome 3p25.3.

Associated genes (2):
- SET4 (Set4p): implicated via orthology, IEA based on SETD5 (Hsa)
- SET3 (histone-binding protein SET3): implicated via orthology, IEA based on SETD5 (Hsa)

Identifier: DOID:0070053
Synonyms: autosomal dominant mental retardation 23; autosomal dominant non-syndromic intellectual disability 23; CORNELIA DE LANGE-LIKE SYNDROME; INTELLECTUAL DISABILITY-FACIAL DYSMORPHISM SYNDROME DUE TO SETD5 HAPLOINSUFFICIENCY; MRD23
Parent terms: is a autosomal dominant intellectual developmental disorder
